Saccharomyces cerevisiae CEN.PK113-7D: curated Gene Ontology annotations
Source: UniProt-GOA
Evidence codes: EXP inferred from experiment; IDA direct assay; IGI genetic interaction; IMP mutant phenotype; ISS sequence or structural similarity

DNA binding, bending (molecular function, GO:0008301)
- SGF11 (SAGA-associated factor 11): enables, EXP PMID:25526805

alpha,alpha-trehalase activity (molecular function, GO:0004555)
- CENPK1137D_1727 (Periplasmic acid trehalase ATC1): enables, IMP (part of carbon utilization) PMID:15128531

alpha-glucoside:proton symporter activity (molecular function, GO:0005352)
- MAL11 (General alpha-glucoside permease): enables, IMP PMID:15128531

carbon utilization (biological process, GO:0015976)
- CENPK1137D_1727: involved in, IMP PMID:15128531
- MAL11: involved in, IGI with UniProtKB:N1P212 PMID:15128531

cell wall-bounded periplasmic space (cellular component, GO:0030287)
- CENPK1137D_1727: located in, IDA PMID:15128531

membrane (cellular component, GO:0016020)
- CENPK1137D_1727: located in, ISS

periplasmic space (cellular component, GO:0042597)
- CENPK1137D_1727: located in, EXP PMID:15128531

vacuolar lumen (cellular component, GO:0005775)
- CENPK1137D_1727: located in, ISS
